Phenotype: abdominal ventral campaniform sensillum vc4a
Species: Drosophila melanogaster
Database: FlyBase phenotype annotations (phenotypic class, or the anatomical structure affected)
Description: A ventrally located campaniform sensillum of larval abdominal segments 1-7 buried in a narrow slit of the cuticle among the denticles, innervated by the dendrite of a single neuron - v'esB.
Identifier: FBbt:00002887
Synonyms: abdominal ventral sensillum campaniformium vc4a; p5; vp4a
Parent terms: is a larval abdominal sensillum; is a campaniform sensillum; part of larval ventral' sensory cluster of A1-7

Genes whose perturbation gives this phenotype (1):
- ham (hamlet): ham<1> PMID:12193790
